TARBP1
Homo sapiens, Enrichr library BioPlex 2017

Set type: proteins that physically interact with the named protein or belong to its complex
Resource: http://bioplex.hms.harvard.edu/

Genes (19):
- SCN3B (sodium voltage-gated channel beta subunit 3)
- RASL10B (RAS like family 10 member B)
- PLA2G10 (phospholipase A2 group X)
- RGS20 (regulator of G protein signaling 20)
- CD79B (CD79b molecule)
- GMNN (geminin DNA replication inhibitor)
- SLC2A12 (solute carrier family 2 member 12)
- VSIG1 (V-set and immunoglobulin domain containing 1)
- SAXO5 (stabilizer of axonemal microtubules 5)
- NEFH (neurofilament heavy chain)
- LYPD3 (LY6/PLAUR domain containing 3)
- SCN2B (sodium voltage-gated channel beta subunit 2)
- RAB6B (RAB6B, member RAS oncogene family)
- FAF2 (Fas associated factor family member 2)
- TAFA3 (TAFA chemokine like family member 3)
- BSG (basigin (Ok blood group))
- DLK2 (delta like non-canonical Notch ligand 2)
- TNFRSF17 (TNF receptor superfamily member 17)
- SCGB2A2 (secretoglobin family 2A member 2)
